# AGGGCAG

Organism: Homo sapiens
Source: miEAA, miRBase Seed family mature

microRNAs (5):
hsa-miR-4632-5p, hsa-miR-4436b-3p, hsa-miR-6879-5p, hsa-miR-6735-5p, hsa-miR-7843-5p
